Organism: Mus musculus
Source: miEAA, GO Annotations indirect mature

microRNAs (29):
mmu-miR-3066-5p, mmu-miR-22-3p, mmu-miR-804, mmu-miR-380-5p, mmu-miR-34a-5p, mmu-miR-298-5p, mmu-miR-146b-5p, mmu-miR-204-5p, mmu-miR-709, mmu-miR-195a-5p, mmu-miR-138-5p, mmu-miR-3961, mmu-miR-139-5p, mmu-miR-546, mmu-miR-29b-3p, mmu-miR-7b-5p, mmu-miR-3089-5p, mmu-miR-1199-5p, mmu-miR-5135, mmu-miR-706, mmu-miR-693-3p, mmu-miR-1195, mmu-miR-3082-5p, mmu-miR-1896, mmu-miR-9-5p,
mmu-miR-217-5p, mmu-miR-200a-3p, mmu-miR-759, mmu-miR-199a-5p

microRNA set: intracellular triglyceride homeostasis (GO:0035356)
